GO term: citrate:2-oxoglutarate antiporter activity
Species: Schizosaccharomyces pombe
Database: Gene Ontology annotations
Description: Enables the transfer of a solute or solutes from one side of a membrane to the other according to the reaction: citrate(out) + 2-oxogluarate(in) = citrate(in) + 2-oxogluarat(out).
Identifier: GO:0180056
Parent terms: is a alpha-ketoglutarate transmembrane transporter activity; is a antiporter activity; is a citrate secondary active transmembrane transporter activity
Aspect: molecular function
Evidence codes: ISO sequence orthology

Genes annotated directly (1):
- yhm2 (tricarboxylic acid transporter): enables, ISO
